Organism: Homo sapiens
Source: miEAA, GO Annotations indirect mature

microRNAs (1):
hsa-miR-26b-5p

microRNA set: termination of mitochondrial transcription (GO:0006393)
